# cell surface

Organism: Candida tropicalis MYA-3404
Source: Gene Ontology annotations
Aspect: cellular component
Evidence codes: IEA electronic annotation

The external part of the cell wall and/or plasma membrane.

Genes annotated directly: located in, IEA (121):
SSC1, TKL1, HSP104, FTR1, FBA1, CTRG_05671, CDC19, CTRG_00142, RPL19A, CTRG_03909, PDC11, PGI1, ATP1, GAP1, FRP1, CTRG_00350, BGL2, TOS1, BMH1, ACH1, ATP2, SDH2, CRH11, PRA1, CHT2,
RPL4B, ACT1, CTRG_04948, RAX2, DAL81, OP4, CTRG_01924, CHT3, CTRG_00890, HSP21, PMA1, MSB2, CTRG_01342, HEM13, RPS7A, PHR2, CTRG_05838, TEF1, CTRG_02226, CTRG_02996, MP65, ENG1, CTRG_04180, HSP90, PDI1,
CDC48, SSR1, SUN41, DFI1, UTR2, IPP1, RPL17B, CTRG_02071, EFT2, GPD2, EBP1, ECM331, RHD3, TAL1, SSB1, SIM1, CTRG_01132, EGD2, SIT1, PGA4, INT1, PHR1, STE2, TPI1, COI1,
UGP1, CTRG_05833, KAR2, RPL3, SCW11, INO1, CTRG_00352, PGA45, CTRG_04132, AFL1, PGA7, SAP10, HSP70, XOG1, PIR1, CTRG_00478, SSZ1, TDH3, RPL20B, CTRG_05375, FRP2, PLB4.5, SAM2, ENO1, PCK1,
SSA2, PGK1, RBE1, CTRG_00473, CEF3, ILV5, RPL13, SAP9, GPM1, GND1, RPL10, CTRG_01856, ADH1, DDR48, GPH1, MET6, RPS8A, CTRG_02606, RPS6A, CTRG_00477, CSP37

Identifier: GO:0009986
Synonyms: cell associated; cell bound
Parent terms: is a cellular anatomical structure
Child terms with annotated genes: external side of plasma membrane (1)
